Gene list: layer 2 of PrS
Species: Mus musculus (genes given as human orthologs)
Database: Harmonizome dataset Allen Brain Atlas Adult Mouse Brain Tissue Gene Expression Profiles
Set type: tissue
Association: gene-tissue associations by differential expression of gene across tissues
Measurement: gene expression by in situ hybridization

High expression (487):
DSC3, SBF1, HNRNPK, CD300LF, FIZ1, RNF4, LCT, ZBTB16, ARHGEF16, C1orf56, NR3C2, LYST, ATP10B, SCAF11, DOK5, PXMP2, MAP2K4, CEMIP, GLIS3, TMEM255B, SLC8B1, SINHCAF, CSTF3, FAM13C, CEL,
LLPH, E2F8, AMDHD1, ANKRD65, FYCO1, TOP2B, PCDHA13, PAF1, PTH1R, PIAS2, CDK14, ACTRT2, AP3B2, RAG1, KHDRBS2, LOXL4, PCNX1, OPN1LW, CYSRT1, CCL4, RRAS2, CFAP45, WFDC8, RXFP1, EFNB1,
ICA1, AKT3, KNL1, PCDHB12, MDP1, UBXN2B, NTNG2, CDH20, CLEC12A, CAPN13, TGIF2LX, MCM6, SFRP5, KCNK6, WDR41, RHCG, GRXCR1, CYTIP, ZBTB17, FOXD1, ZPLD1, MRI1, CLPSL2, P2RY6, RPL22,
PCMTD2, HEBP1, SUN5, OSMR, S100G, MICALL1, ST3GAL1, CAMKK1, NT5C1B, CDH9, GUCA2A, LCN6, ANAPC16, EGFR, NT5C2, FBH1, PRDM5, PTPRU, DSG2, MAPK3, SOBP, CHL1, ANTXR1, PCDHGA6, FDX1,
CCIN, KRTCAP3, SIRAL2, KCNG3, CDK2, TCF4, CLSTN2, TASOR, SNRNP40, NPY1R, PITX3, EIF4E3, COX4I2, TAF2, NEUROD6, BEND7, CCNG1, NET1, STAB1, FAM47A, SLC30A8, DBNDD2, SPATA19, KCTD2, POP4,
KIF23, AXIN1, TENT4A, CIITA, SGCD, ROGDI, DEPDC1B, RBL1, NCALD, CYP2F1, TMEM200A, EXD2, GLT8D2, AGA, CHP2, RSPO2, WNT7B, SLC26A4, SDCCAG8, BRD9, SHPRH, CRYZL1, CREB5, ELMO2, GRP,
ALOXE3, SALL1, SLC37A2, TCEANC, CDC25B, PYGB, PNRC2, SETD5, GCM2, RAI2, ZFPM2, OLFM4, ACTRT3, SENP1, TMEM44, NOAZFP, MAD2L1, OR51S1, FGF13, IL1R1, DSE, EFEMP1, AEBP1, ADCY4, DAPK1,
GTF2F1, KCTD19, PROX1, SPATA46, PRSS58, SLMAP, DAB1, SPATA6, TNMD, C8B, TWIST1, ZNF449, GPR161, TMEM100, IL9R, DNM1L, WDR62, H2BC17, OSBPL11, AP1S3, PTGIS, TEKT4, MAPK10, EXOC3L1, UBALD1,
AGPAT2, PTGES3L, GRIN1, FN1, BMP4, WDR36, LRRC39, MRPL1, LRP4, PRICKLE2, CPT1C, TOX, C9orf43, RAPGEF2, NFKBIL1, CIP2A, WNT5A, VEZF1, OR6A2, KLHL3, RNF141, FABP6, LINS1, RNF43, MYADM,
PKDREJ, RGN, KCNK10, TRIAP1, FBLN1, ACOT12, B2M, RNF207, FBXL20, GTSF1L, DDIT4L, BHLHA9, MAD2L1BP, OSR1, IQGAP3, TMEM221, TRPA1, CTH, LRRIQ1, TRPC6, FHIP1A, XRCC2, TPRG1, CA12, TAAR9,
ADRA2C, ITIH2, TMPRSS11F, KRT8, TRIB2, AHRR, MNAT1, AUTS2, ESM1, GPD2, KCNK18, MALT1, PEX12, B3GNT7, POU5F2, SOAT1, IFT38, GPN2, EFCAB6, RAB8B, RLN3, SEPTIN6, CSPG5, CD6, MSRB2,
SASH3, SP110, GOSR1, LY6G5C, CD47, HDAC2, SPNS2, LAMC1, LOC102723545, RHBDD3, GPR176, LHX4, HP1BP3, BPTF, TRHDE, DOCK2, TET1, TAP2, SSMEM1, TLE3, ASAP1, TMOD4, PCDHA10, GPS2, CPED1,
INAVA, MYLIP, SPTBN1, MMP8, CNN1, DNAJB8, ESCO2, FLRT3, EIF3E, FCGRT, EIF2AK4, LHX2, ADGRA3, NPAT, IER5, ZC3H14, TCEAL9, SETD4, SMARCAD1, ARHGAP45, DUOXA2, PPP1R13B, KLRD1, ADAMTS20, MMD2,
SYT1, SPACA1, CYP2C8, NGF, TNFRSF19, UQCC6, THBD, PPP1R17, DDX42, ITIH4, DBR1, ANGPTL7, TCL1A, C7, NSD1, PIWIL4, P2RX7, CPS1, ZNF710, RNF212, ZSWIM3, SPTBN4, TREM1, PRRG4, MYBPC2,
LYG1, PKHD1L1, CASZ1, ZC3HAV1, NFIX, PDE6A, MAP3K12, CPSF6, C1QB, TNRC6C, C21orf91, POU5F1, CDS1, ABCB7, TCHHL1, KHDRBS3, HCAR1, KAT14, CUL1, DDX3Y, LOXL2, BORCS7, SERPING1, SIX5, RHPN2,
EIF3G, NXPE2, PGM5, MORN2, CEP68, PCCB, ARHGAP30, NBEA, GEMIN4, PHAF1, GMNC, NME8, TMEM263, SYCE2, APOA2, ACY1, TCEAL6, KLRG1, ABHD15, PDK1, PTPRK, RAD51D, DKK3, ARX, ATP5MC1,
NUDT17, IL24, CSRNP3, CMKLR2, SENP2, CDC27, PCDHA4, LAMC2, KIFC2, MYOC, PABPN1L, DLX3, TNFAIP6, PKIA, CBR3, COX20, LAMB3, EYA2, CLRN1, MOCS3, IGF2, TRIM42, IPPK, TMEFF1, CSAD,
SLC30A2, FERMT2, FCER2, ITGA5, SLC30A3, ARHGEF7, YTHDF3, SLC25A45, SPIB, STRN4, RASSF7, SUPT5H, CCND3, RSL24D1, NFE2, SBF2, LIPM, IGDCC3, ST6GALNAC3, BIK, H1-0, TENM4, PTPRE, ST6GALNAC6, ADCY8,
GLI3, ACOT8, SAA2-SAA4, KCNJ3, SRSF7, VSIG2, EDNRA, TMEM185B, CDH7, STK38, EPHA4, ARSB, TIPE3, PROS1, IL1RAP, TPM3, ZNF212, USF3, ATL3, COPZ2, WTIP, SHTN1, CRLF1, DDX46, MAMDC2,
NEDD9, PSPH, MMP23B, CCDC9, RPL19, ASIC2, SERPINB9, FAT4, LCN10, POU4F2, C12orf57, EIF4EBP1

Low expression (564):
PLG, BMPR1B, PLK3, ELF2, ZBTB7C, FMNL3, TCF15, BCL2, LRRC27, ALOX5, TICRR, TIGD4, TGFBR2, PRKCH, CFAP43, LAPTM5, MBIP, CDR2, SLC1A6, FCN1, UBE2T, PDE8A, TBX21, PYROXD2, MSH5,
FAM170B, CHEK2, ACACB, MAOB, RASSF4, ZC2HC1C, HEXIM2, HACD1, ANKRD2, TIMM23, FCAMR, ZNF503, PLB1, SMIM5, MRPL19, BFSP1, NOP9, PTRHD1, YTHDC1, CFAP54, BATF, NOXRED1, OC90, ATOX1, POLD4,
SH2B2, PIK3C2A, DDX11, MESD, NDUFAF1, TSSK4, TAS2R16, C8orf82, AURKB, LPCAT1, NFAM1, MRPL41, BPNT2, STK32A, SLC10A7, SPRR3, ERI1, ANKFN1, SLC61A1, TEAD4, CASP8, TTC9C, AVPR2, UFSP1, ABCA7,
BCL2L13, CREBZF, DHRS13, TNFRSF10A, LETM2, CCDC187, H1-3, NTN3, HBP1, NUCB1, DCLRE1B, APOL6, BRME1, HPSE2, UCN3, CDKL4, FUT4, LRRC71, MORC2, LRCH1, MYH10, ZNF266, FANCM, LIN54, RHOC,
CDKL1, TYW3, RGS9BP, CFAP161, CFAP69, GPR143, KATNBL1, OR2B11, WNT3, ANO10, PAX4, SRMS, IBSP, DMRT3, RRAD, GPR75, AICDA, LSM3, EIF4EBP3, DRD5, ACTL6A, RCC2, CCL11, ETFRF1, CDCA7,
CXCL3, DNMBP, POU4F1, RANBP17, UPK3B, BMX, CACNG4, TRIP11, USP27X, MCM9, DSCAM, PICK1, ZBTB41, SGCA, ABT1, CDIN1, KRT5, DENND3, CLCA2, TBX2, FANCI, GYS1, GPR107, LOC101929469, EIF3F,
MXD3, FCF1, GTF2IRD1, PCYOX1L, KASH5, BIRC5, DPY19L2, ZNF175, DRC7, NEK9, POLDIP3, GPX2, INTS2, PRAP1, DACH2, PADI4, POLG2, FBXW2, TONSL, METRN, TEDC2, FGGY, NHS, RIOX1, OTOP3,
VSX2, UXT, TBX20, SC5D, CLPTM1, FASTKD2, CTDP1, QTGAL, MRPS6, RPP30, SOX5, SLC22A24, BRICD5, PSMA6, STAT2, ZNF526, CCM2, PSMB6, ENPP4, TNS4, CKLF, ZNF217, KLK6, THUMPD2, ADAMTS18,
LMCD1, GARIN2, CHST7, RASSF6, TMC4, PRAF2, FIS1, LIPT2, PLIN3, TFE3, PRRC2C, PBDC1, CDK5RAP1, MRPS2, FNIP2, ORAI1, CLDN12, TRPM5, GKAP1, AQP1, TMEM196, POLR2B, RALGDS, HAPLN2, ZBTB40,
MMP15, LAMTOR4, KCNJ14, COTL1, RALA, DYDC2, OLIG3, ITGB1BP1, GSR, ZC2HC1A, PPM1N, TANGO6, GNL3L, RNF152, ZDHHC22, SORCS1, POU2AF3, DNAH6, NOC3L, DCDC1, SLITRK5, CPSF2, OR2T8, TRIM26, IRAK3,
UBE2O, PIERCE1, GLT6D1, ATXN7L2, NANOS3, INHBA, DNAJB4, JKAMP, CYB5D1, MAP4K5, NEIL1, POLR3K, CLN6, ZC3H12C, SUPT3H, MEIOB, DCK, TBC1D10C, NUDT7, GIMAP4, ZNF787, PKD2L2, PDZD7, GPR157, SLC25A25,
PGPEP1L, RNF224, ISOC1, OR13C8, CRYBA2, TRIM39, FAM181B, DCSTAMP, GHRH, ECH1, TMED6, CRPPA, F5, MAGEA11, HMCN1, EFHC2, PCNX3, OSTC, LRP2BP, SAT2, SUSD2, FST, CYTH2, PACC1, ZNF444,
SPAG6, FAAP20, SPTSSB, NLRP9, FOLR2, OR10V1, HIBCH, SCN10A, BMP10, LDLRAD4, KLHL1, SRD5A3, MMP1, MYORG, KIF3A, ADAMTS19, ZNF521, KLHL29, LANCL3, SOS1, KNOP1, CNR2, AP1AR, PJVK, CCDC18,
SPG7, MAPK12, TMEM185A, F9, STX3, SMYD3, ZNF462, ZBTB48, MCPH1, WDR54, CNDP1, MRPS11, E4F1, ABCC2, ANTKMT, KCTD20, TMEM45A, GLI1, MSRB3, EIF2A, FAM174C, C10orf88, CEP126, PGRMC2, NANOS1,
HYCC1, AGRN, LIN28B, TRARG1, C16orf54, HAUS2, SUCNR1, ADHFE1, C22orf23, SLC71A1, FCHSD1, HMOX1, PLBD2, SIM2, BICRA, LMX1B, NINJ1, MUC20, PSMG2, ATRX, FCGR2A, ARHGEF37, SORL1, ODF2L, GHRL,
FAM81B, AKR1B10, COPS3, TAS2R41, NAF1, DIP2B, PLEKHM3, TXNRD2, PTPN23, SPATA25, ALKBH1, SNUPN, ZNF420, BDKRB2, TRAF5, NHLRC2, CYYR1, STEAP1, ZFAND2A, ZDHHC12, PSMB10, RPA2, GTPBP10, CCDC47, ZNF879,
FAM227B, CDK2AP2, PPP1R3F, MRGPRX2, ITPR3, ABHD4, NRIP2, PRPSAP2, PGK1, DRAM2, AVIL, ZKSCAN5, PDPN, STK10, CCDC185, ACTR5, PAM16, FAM161A, FBP1, SIRT4, SFMBT2, NDUFB4, HGS, SPON2, TCEANC2,
BRS3, ZNF654, CDKAL1, SRSF1, MLANA, ARID4B, PHLPP2, TRIM56, CYB561D2, ZNF208, TXNDC8, OXSR1, SRXN1, PANX1, TMIGD1, PRKCSH, XCL1, HTATIP2, FANCD2OS, WDFY4, PHF6, PHAX, CPTP, OCRL, NAP1L4,
TNN, CIMAP1D, RHOJ, NEURL1B, HMGXB4, ZFP1, SLC25A34, TAS1R3, TMEM67, UBR4, GALM, SLC17A2, TBK1, FGF4, SPMIP3, CDKN2AIP, TMEM260, CEP120, ERI2, CEBPG, PBK, DNMT3A, GALK2, CIB1, EAF2,
PCNP, IFNK, MICU2, RGS6, ARHGAP15, CCDC81, CASC3, RAB37, GABPB1, LBX1, MAPK15, MRPS25, SHLD1, CHST10, TMEM204, DNM2, SRL, WWP2, CDK13, SIRT2, DNAAF5, PCDHB14, COQ7, SHCBP1, SDF2L1,
ZMPSTE24, RASA2, RAD51B, CCNDBP1, PM20D1, CHCHD2, TMEM41B, TCEAL7, B4GALNT2, PRDM4, BIRC3, SNRK, EGF, FANCA, SMIM7, SP8, PAPPA2, CUBN, CDC50B, NAA80, RNASEH2B, RBM5, OTP, CPNE1, RADX,
DLGAP3, VEPH1, UBL4A, HMGB4, CDH3, PTK6, TLR1, FAM78B, PATZ1, PUF60, SCEL, IRGQ, NFATC1, APOL2, PRKAR2A, FYB1, KLHDC8B, CNTLN, GTF3C6, ISCU, PHF12, TRAPPC1, PCBD2, AEN, CAPN5,
TJP3, PCSK6, SLC5A12, BLTP3B, STRIP2, CDK5, DNAJC24, DNAI7, SPAG7, TAF15, MYO10, NOL6, GLUD1, C14orf119
